microRNA set: extrinsic component of postsynaptic membrane (GO:0098890)
Species: Homo sapiens
Database: miEAA, GO Annotations indirect mature

microRNAs (73):
hsa-miR-106a-5p, hsa-miR-106b-5p, hsa-miR-130b-5p, hsa-miR-1343-3p, hsa-miR-138-2-3p, hsa-miR-150-5p, hsa-miR-17-5p, hsa-miR-186-3p, hsa-miR-204-3p, hsa-miR-20a-5p, hsa-miR-20b-5p, hsa-miR-210-5p, hsa-miR-301a-5p, hsa-miR-301b-5p, hsa-miR-302a-3p, hsa-miR-302b-3p, hsa-miR-302c-3p, hsa-miR-302d-3p, hsa-miR-302e, hsa-miR-3660, hsa-miR-372-3p, hsa-miR-373-3p, hsa-miR-4437, hsa-miR-4526, hsa-miR-4646-5p,
hsa-miR-4674, hsa-miR-4731-5p, hsa-miR-4747-5p, hsa-miR-4753-3p, hsa-miR-4768-5p, hsa-miR-4999-3p, hsa-miR-5089-5p, hsa-miR-512-3p, hsa-miR-5196-5p, hsa-miR-519d-3p, hsa-miR-520a-3p, hsa-miR-520b-3p, hsa-miR-520c-3p, hsa-miR-520d-3p, hsa-miR-520e-3p, hsa-miR-520f-3p, hsa-miR-520g-3p, hsa-miR-520h, hsa-miR-526b-3p, hsa-miR-5589-5p, hsa-miR-619-5p, hsa-miR-636, hsa-miR-640, hsa-miR-642a-3p, hsa-miR-642b-3p,
hsa-miR-6506-5p, hsa-miR-6719-3p, hsa-miR-6730-3p, hsa-miR-6742-3p, hsa-miR-6747-3p, hsa-miR-6752-3p, hsa-miR-6778-3p, hsa-miR-6783-3p, hsa-miR-6791-3p, hsa-miR-6801-3p, hsa-miR-6809-3p, hsa-miR-6810-3p, hsa-miR-6817-3p, hsa-miR-6829-3p, hsa-miR-6833-3p, hsa-miR-6836-3p, hsa-miR-6852-5p, hsa-miR-6873-3p, hsa-miR-7108-3p, hsa-miR-7110-3p, hsa-miR-760, hsa-miR-93-5p, hsa-miR-939-3p
